Organism: Arabidopsis thaliana
Source: Gene Ontology annotations
Aspect: biological process
Evidence codes: IBA biological aspect of ancestor; IEA electronic annotation

Genes annotated directly: involved in, IBA (9):
- AT1G06560 (NOL1/NOP2/sun family protein)
- AT1G54310 (S-adenosyl-L-methionine-dependent methyltransferases superfamily protein)
- AT3G28460 (methyltransferase)
- AT4G26600 (S-adenosyl-L-methionine-dependent methyltransferases superfamily protein)
- AT5G10620 (methyltransferase)
- AT5G10910 (mraW methylase family protein)
- AT5G26180 (S-adenosyl-L-methionine-dependent methyltransferases superfamily protein)
- AT5G66180 (S-adenosyl-L-methionine-dependent methyltransferases superfamily protein)
- OLI2 (S-adenosyl-L-methionine-dependent methyltransferases superfamily protein)

Genes annotated directly: involved in, IEA; IBA (8):
AT5G56075 AT1G55803 AT1G55800 AT5G56060 AT4G26485 AT5G25030 AT3G57000 AT1G55790

Genes annotated directly: involved in, IEA (4):
AT1G60230 AT2G11045 AT2G39670 AT3G19630

Further genes annotated to more specific terms (2):
AT5G50110 RID2

GO term: rRNA base methylation
The addition of a methyl group to an atom in the nucleoside base portion of a nucleotide residue in an rRNA molecule.
Identifier: GO:0070475
Parent terms: is a rRNA methylation
Child terms with annotated genes: rRNA (guanine-N7)-methylation (2)
